Organism: Canis lupus familiaris
Source: Gene Ontology annotations
Aspect: cellular component
Evidence codes: IBA biological aspect of ancestor; IEA electronic annotation

Genes annotated directly (2):
- SLX1A (structure-specific endonuclease subunit SLX1A): part of, IEA; IBA
- SLX4 (SLX4 structure-specific endonuclease subunit): part of, IEA; IBA

GO term: Slx1-Slx4 complex
A heterodimeric protein complex that possesses an endonuclease activity that specifically cleaves certain types of branched DNA structures; because such structures often form during the replication ribosomal DNA (rDNA) repeats, the complex plays a role in the maintenance of rDNA. The subunits are known as Slx1 and Slx 4 in budding and fission yeasts, and are conserved in eukaryotes.
Identifier: GO:0033557
Parent terms: is a nuclear protein-containing complex; part of nuclear chromosome
